blepharocheilodontic syndrome 2
Homo sapiens, Rat Genome Database disease ontology annotations

A blepharocheilodontic syndrome that has material basis in heterozygous mutation in the CTNND1 gene on chromosome 11q12.

Identifier: DOID:0080346
Synonyms: BCDS2; CTNND1-related condition
Parent terms: is a blepharocheilodontic syndrome
Evidence codes: IAGP association of genotype and phenotype

Genes annotated directly (1):
- CTNND1 (catenin delta 1): IAGP from OMIM
